Organism: Homo sapiens
Source: Harmonizome dataset CTD Gene-Disease Associations
Set type: disease
Association: gene-disease associations by manual literature curation
Measurement: association by literature curation

Genes (24):
- TIMP1 (TIMP metallopeptidase inhibitor 1)
- SPN (sialophorin)
- SPP1 (secreted phosphoprotein 1)
- ADAMTSL2 (ADAMTS like 2)
- BGLAP (bone gamma-carboxyglutamate protein)
- CCL2 (C-C motif chemokine ligand 2)
- CASP3 (caspase 3)
- FCGR1A (Fc gamma receptor Ia)
- LY86 (lymphocyte antigen 86)
- COL1A1 (collagen type I alpha 1 chain)
- LSP1 (lymphocyte specific protein 1)
- PTPN6 (protein tyrosine phosphatase non-receptor type 6)
- HTR2B (5-hydroxytryptamine receptor 2B)
- RIPK3 (receptor interacting serine/threonine kinase 3)
- NOTCH1 (notch receptor 1)
- ITGB2 (integrin subunit beta 2)
- COL1A2 (collagen type I alpha 2 chain)
- IL1B (interleukin 1 beta)
- IL18 (interleukin 18)
- JAK2 (Janus kinase 2)
- LCN2 (lipocalin 2)
- COL18A1 (collagen type XVIII alpha 1 chain)
- PYCARD (PYD and CARD domain containing)
- C6 (complement C6)

Gene list: Heart Valve Diseases
Link: http://ctdbase.org/detail.go?type=disease&acc=MESH:D006349
